GO term: anterior/posterior lineage restriction, imaginal disc
Species: Drosophila melanogaster
Database: Gene Ontology annotations
Description: Formation and/or maintenance of a lineage boundary between anterior and posterior compartments that cells cannot cross, thus separating the populations of cells in each compartment.
Identifier: GO:0048099
Parent terms: is a imaginal disc lineage restriction; part of anterior/posterior pattern specification, imaginal disc
Aspect: biological process
Evidence codes: TAS traceable author statement

Genes annotated directly (4):
- en (engrailed): involved in, TAS PMID:10625531; TAS PMID:11253649
- hh (hedgehog): involved in, TAS PMID:10625531
- ptc (patched): involved in, TAS PMID:10625531
- smo (smoothened): involved in, TAS PMID:10625531
